ficolin-1-rich granule membrane
Macaca mulatta, Gene Ontology annotations

The lipid bilayer surrounding a ficolin-1-rich granule.

Identifier: GO:0101003
Parent terms: is a secretory granule membrane; part of tertiary granule; part of ficolin-1-rich granule
Aspect: cellular component
Evidence codes: IEA electronic annotation

Genes annotated directly (3):
- SIGLEC5 (sialic acid binding Ig like lectin 5): located in, IEA
- LAMP2 (lysosomal associated membrane protein 2): located in, IEA
- LAMP1 (lysosomal associated membrane protein 1): located in, IEA
